Spinocerebellar Ataxia 50
Rattus norvegicus, Rat Genome Database disease ontology annotations

An autosomal dominant neurologic disorder characterized by cerebellar ataxia, oculomotor apraxia and other eye movement abnormalities, and cerebellar atrophy on brain imaging. Caused by heterozygous mutation in the NPTX1 gene on chromosome 17q25.

Identifier: DOID:9002396
Synonyms: SCA50
Parent terms: is a autosomal dominant cerebellar ataxia
Evidence codes: ISO sequence orthology

Genes annotated directly (2):
- Spg21 (SPG21 abhydrolase domain containing, maspardin): ISO from ClinVar PMID:25741868
- Nptx1 (neuronal pentraxin 1): ISO from OMIM; ISO from ClinVar PMID:25741868
